# iron ion transmembrane transporter activity

Organism: Saccharomyces cerevisiae S288C
Source: Gene Ontology annotations
Aspect: molecular function
Evidence codes: IDA direct assay; IEA electronic annotation; IMP mutant phenotype; ISS sequence or structural similarity

Enables the transfer of iron (Fe) ions from one side of a membrane to the other.

Genes annotated directly (6):
- FTR1 (high-affinity iron permease FTR1): contributes to, IDA PMID:16700543 | enables, IDA PMID:8599111; IEA
- MRS3 (Fe(2+) transporter): enables, IMP PMID:12902335
- FTH1 (Fth1p): enables, IEA; ISS PMID:10608875
- FET4 (Fet4p): enables, IMP PMID:7929320
- MRS4 (Fe(2+) transporter): enables, IMP PMID:12902335
- FET3 (ferroxidase FET3): contributes to, IDA PMID:16700543

Further genes annotated to more specific terms (1):
CCC1

Identifier: GO:0005381
Synonyms: iron cation channel activity; iron channel activity; iron transporter activity; transmembrane iron ion permease activity; transmembrane iron permease activity
Parent terms: is a transition metal ion transmembrane transporter activity
Child terms with annotated genes: ferrous iron transmembrane transporter activity (5)
